Set: Crandall syndrome
Species: Homo sapiens
Database: Enrichr library Rare Diseases AutoRIF Gene Lists
Set type: genes associated with a disease
Resource: https://amp.pharm.mssm.edu/geneshot/

Genes (27):
- SACS (sacsin molecular chaperone)
- ABO (ABO, alpha 1-3-N-acetylgalactosaminyltransferase and alpha 1-3-galactosyltransferase)
- CACNA1A (calcium voltage-gated channel subunit alpha1 A)
- AGPAT1 (1-acylglycerol-3-phosphate O-acyltransferase 1)
- SEMA6A (semaphorin 6A)
- CHAT (choline O-acetyltransferase)
- RBMS3 (RNA binding motif single stranded interacting protein 3)
- POMP (proteasome maturation protein)
- SLC6A1 (solute carrier family 6 member 1)
- AFP (alpha fetoprotein)
- PBK (PDZ binding kinase)
- HAL (histidine ammonia-lyase)
- CD4 (CD4 molecule)
- LOXL1 (lysyl oxidase like 1)
- TLCD5 (TLC domain containing 5)
- SCN1A (sodium voltage-gated channel alpha subunit 1)
- POLI (DNA polymerase iota)
- RECQL4 (RecQ like helicase 4)
- TRIO (trio Rho guanine nucleotide exchange factor)
- FMR1 (fragile X messenger ribonucleoprotein 1)
- NES (nestin)
- MAK (male germ cell associated kinase)
- NAV1 (neuron navigator 1)
- MOK (MOK protein kinase)
- SETDB1 (SET domain bifurcated histone lysine methyltransferase 1)
- FBN1 (fibrillin 1)
- MARCO (macrophage receptor with collagenous structure)
